Organism: Homo sapiens
Source: miEAA, GO Annotations indirect mature

microRNAs (6):
- hsa-miR-98-5p
- hsa-miR-93-5p
- hsa-miR-30a-5p
- hsa-miR-1-3p
- hsa-miR-218-5p
- hsa-miR-16-5p

microRNA set: ASTRA complex (GO:0070209)
